negative regulation of synaptic transmission, GABAergic (GO:0032229)
Homo sapiens, miEAA, GO Annotations indirect mature

microRNAs (4):
hsa-miR-544a, hsa-miR-25-3p, hsa-miR-378a-3p, hsa-miR-15b-5p
